Organism: Homo sapiens
Source: Alliance of Genome Resources disease annotations
Evidence codes: IAGP association of genotype and phenotype; IDA direct assay; IEA electronic annotation; IEP expression pattern

Associated genes (93):
- INSIG1 (insulin induced gene 1): marker via orthology, IEA based on Insig1 (Rno)
- SOCS1 (suppressor of cytokine signaling 1): implicated via orthology, IEA based on socs1a (Dre)
- LDLR (low density lipoprotein receptor): implicated via orthology, IEA based on Ldlr (Mmu), Ldlr (Rno)
- INSR (insulin receptor): implicated via orthology, IEA based on Insr (Rno)
- UCP2 (uncoupling protein 2): marker via orthology, IEA based on Ucp2 (Rno)
- PYCARD (PYD and CARD domain containing): marker, IEP PMID:32282939
- APOA1 (apolipoprotein A1): marker via orthology, IEA based on Apoa1 (Rno)
- NFKB1 (nuclear factor kappa B subunit 1): implicated via orthology, IEA based on Nfkb1 (Rno)
- TRAPPC11 (trafficking protein particle complex subunit 11): implicated via orthology, IEA based on trappc11 (Dre)
- ADK (adenosine kinase): implicated via orthology, IEA based on Adk (Mmu)
- ADIPOR2 (adiponectin receptor 2): marker via orthology, IEA based on Adipor2 (Rno)
- VDR (vitamin D receptor): implicated, IDA PMID:30905785
- IL6 (interleukin 6): implicated via orthology, IEA based on Il6 (Rno)
- CERS4 (ceramide synthase 4): implicated via orthology, IEA based on LAG1 (Sce)
- FGF21 (fibroblast growth factor 21): marker, IEP PMID:32195457
- IKBKG (inhibitor of nuclear factor kappa B kinase regulatory subunit gamma): implicated via orthology, IEA based on Ikbkg (Mmu)
- PPARG (peroxisome proliferator activated receptor gamma): marker via orthology, IEA based on Pparg (Rno)
- TM6SF2 (transmembrane 6 superfamily member 2): implicated via orthology, IEA based on tm6sf2b (Dre)
- CAT (catalase): marker via orthology, IEA based on Cat (Rno)
- CERS6 (ceramide synthase 6): implicated via orthology, IEA based on LAG1 (Sce)
- DGAT2 (diacylglycerol O-acyltransferase 2): implicated via orthology, IEA based on Dgat2 (Rno)
- HSPA5 (heat shock protein family A (Hsp70) member 5): marker via orthology, IEA based on Hspa5 (Rno)
- SHC1 (SHC adaptor protein 1): marker, IEP PMID:17596878
- ABCC3 (ATP binding cassette subfamily C member 3): marker via orthology, IEA based on Abcc3 (Rno)
- CCL5 (C-C motif chemokine ligand 5): marker, IEP PMID:28011329
- CERS2 (ceramide synthase 2): implicated via orthology, IEA based on LAG1 (Sce)
- PPARGC1A (PPARG coactivator 1 alpha): marker via orthology, IEA based on Ppargc1a (Rno)
- PPARA (peroxisome proliferator activated receptor alpha): marker, IEP PMID:16393287 | marker via orthology, IEA based on Ppara (Rno)
- ABCC2 (ATP binding cassette subfamily C member 2): marker via orthology, IEA based on Abcc2 (Rno)
- OTC (ornithine transcarbamylase): marker via orthology, IEA based on Otc (Rno)
- GPX1 (glutathione peroxidase 1): marker via orthology, IEA based on Gpx1 (Rno)
- CXCL10 (C-X-C motif chemokine ligand 10): marker, IEP PMID:25048951
- ADRB2 (adrenoceptor beta 2): implicated, IAGP PMID:11718682
- IL13RA2 (interleukin 13 receptor subunit alpha 2): implicated via orthology, IEA based on Il13ra2 (Rno)
- IL10 (interleukin 10): marker via orthology, IEA based on Il10 (Rno)
- CPE (carboxypeptidase E): marker, IEP PMID:24716593
- IL1B (interleukin 1 beta): marker, IEP PMID:24716593 | marker via orthology, IEA based on Il1b (Rno)
- ACOX1 (acyl-CoA oxidase 1): marker via orthology, IEA based on Acox1 (Rno)
- LRP6 (LDL receptor related protein 6): implicated via orthology, IEA based on Lrp6 (Mmu)
- PLAU (plasminogen activator, urokinase): implicated via orthology, IEA based on Plau (Mmu)
- ABCA1 (ATP binding cassette subfamily A member 1): marker via orthology, IEA based on Abca1 (Rno)
- LGALS3 (galectin 3): implicated via orthology, IEA based on Lgals3 (Mmu)
- MTHFR (methylenetetrahydrofolate reductase): implicated, IAGP PMID:15834927
- MC4R (melanocortin 4 receptor): implicated via orthology, IEA based on Mc4r (Mmu)
- G6PC1 (glucose-6-phosphatase catalytic subunit 1): marker via orthology, IEA based on G6pc1 (Rno)
- GCK (glucokinase): implicated via orthology, IEA based on Gck (Rno)
- APOB (apolipoprotein B): marker via orthology, IEA based on Apob (Rno)
- OPA1 (OPA1 mitochondrial dynamin like GTPase): marker via orthology, IEA based on Opa1 (Rno)
- ADIPOQ (adiponectin, C1Q and collagen domain containing): marker via orthology, IEA based on Adipoq (Rno) | marker, IEP PMID:20714777; IEP PMID:16115302
- CYP2E1 (cytochrome P450 family 2 subfamily E member 1): marker via orthology, IEA based on Cyp2e1 (Rno) | implicated, IAGP PMID:14606109
- PNPLA3 (patatin like domain 3, 1-acylglycerol-3-phosphate O-acyltransferase): implicated, IAGP PMID:23564580; IAGP PMID:25284145; IAGP PMID:21319195; 1 more
- ACACB (acetyl-CoA carboxylase beta): implicated via orthology, IEA based on Acacb (Rno)
- FIS1 (fission, mitochondrial 1): marker via orthology, IEA based on Fis1 (Rno)
- GPT (glutamic--pyruvic transaminase): marker, IEP PMID:30185098
- TM6SF1 (transmembrane 6 superfamily member 1): implicated via orthology, IEA based on tm6sf2b (Dre)
- SLCO1A2 (solute carrier organic anion transporter family member 1A2): marker via orthology, IEA based on Slco1a4 (Rno)
- NLRP3 (NLR family pyrin domain containing 3): marker, IEP PMID:32282939
- CERS3 (ceramide synthase 3): implicated via orthology, IEA based on LAG1 (Sce)
- CPS1 (carbamoyl-phosphate synthase 1): marker via orthology, IEA based on Cps1 (Rno)
- SIRT1 (sirtuin 1): implicated via orthology, IEA based on Sirt1 (Mmu)
- IL18 (interleukin 18): implicated via orthology, IEA based on Il18 (Rno)
- CDIPT (CDP-diacylglycerol--inositol 3-phosphatidyltransferase): implicated via orthology, IEA based on cdipt (Dre)
- NOX4 (NADPH oxidase 4): marker via orthology, IEA based on Nox4 (Rno)
- HTR2A (5-hydroxytryptamine receptor 2A): implicated, IAGP PMID:33081272
- MIR22 (microRNA 22): marker, IEP PMID:32195457
- FGFR1 (fibroblast growth factor receptor 1): marker, IEP PMID:32195457
- ACACA (acetyl-CoA carboxylase alpha): implicated via orthology, IEA based on Acaca (Rno)
- INS (insulin): marker, IEP PMID:18713300
- PTGS2 (prostaglandin-endoperoxide synthase 2): implicated via orthology, IEA based on Ptgs2 (Rno)
- HADHB (hydroxyacyl-CoA dehydrogenase trifunctional multienzyme complex subunit beta): implicated via orthology, IEA based on Mtpβ (Dme)
- HADHA (hydroxyacyl-CoA dehydrogenase trifunctional multienzyme complex subunit alpha): implicated, IAGP PMID:7846063 | implicated via orthology, IEA based on Mtpα (Dme)
- TXN (thioredoxin): marker via orthology, IEA based on Txn1 (Rno)
- SEC63 (SEC63 protein translocation regulator): implicated via orthology, IEA based on sec63 (Dre)
- ALPL (alkaline phosphatase, biomineralization associated): marker, IEP PMID:16197789
- NQO1 (NAD(P)H quinone dehydrogenase 1): marker via orthology, IEA based on Nqo1 (Rno)
- AHCY (adenosylhomocysteinase): implicated via orthology, IEA based on ahcy (Dre)
- GGT1 (gamma-glutamyltransferase 1): marker, IEP PMID:19670414
- SUOX (sulfite oxidase): marker via orthology, IEA based on Suox (Rno)
- HTR2B (5-hydroxytryptamine receptor 2B): implicated, IAGP PMID:33081272
- MTTP (microsomal triglyceride transfer protein): marker, IEP PMID:16697730
- NR3C2 (nuclear receptor subfamily 3 group C member 2): marker via orthology, IEA based on Nr3c2 (Rno)
- AKT1 (AKT serine/threonine kinase 1): marker via orthology, IEA based on Akt1 (Rno)
- PTEN (phosphatase and tensin homolog): marker via orthology, IEA based on Pten (Rno) | marker, IEP PMID:18166358 | implicated via orthology, IEA based on Pten (Mmu)
- MIR224 (microRNA 224): marker via orthology, IEA based on Mir224 (Rno) | marker, IEP PMID:25386083
- MFN2 (mitofusin 2): marker via orthology, IEA based on Mfn2 (Rno)
- CTSB (cathepsin B): marker via orthology, IEA based on Ctsb (Rno)
- CD163 (CD163 molecule): marker, IEP PMID:26339412
- PRKCD (protein kinase C delta): implicated, IDA PMID:17596878
- RELA (RELA proto-oncogene, NF-kB subunit): implicated via orthology, IEA based on Rela (Rno)
- SLC27A4 (solute carrier family 27 member 4): marker via orthology, IEA based on Slc27a4 (Rno)
- LEP (leptin): marker via orthology, IEA based on Lep (Rno) | implicated via orthology, IEA based on Lep (Mmu) | marker, IEP PMID:28281237
- GLP1R (glucagon like peptide 1 receptor): implicated via orthology, IEA based on Glp1r (Rno)
- APOE (apolipoprotein E): implicated via orthology, IEA based on Apoe (Rno)

Shown not to apply (1):
- HFE (homeostatic iron regulator)

Further genes annotated to more specific terms (157):
ABCB1, ABCG5, ABCG8, ACADM, ACADVL, ACER3, ACO1, ACTB, ADAMTS13, ADRA2A, ADRB3, ALB, ALDH1L2, ALDH2, AMFR, AR, ARRB2, ATG12, ATG5, ATG7, ATP5F1A, AZGP1, BECN1, BHMT, BIRC3,
BNIP3L, C3, CA3, CCL2, CCR2, CD14, CD68, CHIT1, CLDN1, COL1A1, CPT1A, CRP, CYP27A1, CYP7A1, EZH2, FASN, FKBP5, FOXO1, FTO, G6PD, GPAM, GPBAR1, GPT2, GSR, GSTK1,
HAMP, HFE, HMGCR, HP, HPR, ICAM1, IDE, IFNA2, IFNL4, IGF1, IGF1R, IGFBP7, IL13, IL1RN, IRF5, IRS1, IRS2, JAK2, KIF12, KLF5, KRT18, LBP, LEPR, LPL, MAPK8,
MIR122, MIR155, MIR20A, MIR21, MIR221, MIR222, MIR223, MIR34A, MLXIPL, MLYCD, NAMPT, NFE2L2, NGF, NOS2, NR1H3, NR1H4, NTS, NWD1, OCLN, PCK1, PDGFRB, PEMT, PGRMC1, PHYH, PINK1,
PKLR, PLA2G7, PLIN1, PLIN2, PLIN3, PLIN5, PON2, PPARGC1B, PPDPF, PRKN, PSMD7, RARRES2, REN, RETN, RIPK3, SAMM50, SCARB1, SCD, SERPINE1, SERPINF1, SIDT2, SIRT2, SIRT3, SIRT4, SIRT6,
SLC22A4, SLC22A5, SLC27A1, SLC7A3, SMAD4, SOD1, SOD2, SPHK2, SREBF1, SREBF2, STAT1, STAT3, STAT4, TFRC, TG, TGFB1, TIMP1, TJP1, TLR2, TLR4, TLR9, TNF, TXNIP, UBD, UBE2A,
UBE2B, UBR1, UBR2, ULK1, VWF, XBP1, ZMPSTE24

Disease: steatotic liver disease
A lipid storage disease characterized by the accumulation of large vacuoles of triglyceride fat in at least 5% of hepatocytes.
Identifier: DOID:9452
Synonyms: fatty change of liver; fatty liver; fatty liver disease; hepatic lipidosis; hepatic steatosis; hepatosteatosis
Parent terms: is a liver disease; is a lipid storage disease
Child terms with annotated genes: metabolic dysfunction and alcohol associated liver disease (43); metabolic dysfunction-associated steatotic liver disease (177); Reye syndrome (2)
